TAS1R1 (Homo sapiens): relations recorded in curated interaction databases

TAS1R1 interacts with TAS1R3 (BioGRID) [PMID 11894099]; TP53 (BioGRID) [PMID 32807901].